Set: Hematocrit Procedure
Species: Homo sapiens
Database: Harmonizome dataset DisGeNET Gene-Phenotype Associations
Link: https://www.disgenet.org/browser/0/1/0/C0018935
Set type: phenotype
Association: gene-phenotype associations curated from genetic association studies
Measurement: genetic association by data aggregation from genome-wide association and other genetic association studies

Genes (121):
- A4GALT (alpha 1,4-galactosyltransferase (P1PK blood group))
- ABCA6 (ATP binding cassette subfamily A member 6)
- ABO (ABO, alpha 1-3-N-acetylgalactosaminyltransferase and alpha 1-3-galactosyltransferase)
- ACMSD (aminocarboxymuconate semialdehyde decarboxylase)
- ACSBG1 (acyl-CoA synthetase bubblegum family member 1)
- ACTL6B (actin like 6B)
- AFF1 (ALF transcription elongation factor 1)
- ALDH1A2 (aldehyde dehydrogenase 1 family member A2)
- AP3D1 (adaptor related protein complex 3 subunit delta 1)
- APOA5 (apolipoprotein A5)
- ARHGEF40 (Rho guanine nucleotide exchange factor 40)
- ATP2B1 (ATPase plasma membrane Ca2+ transporting 1)
- ATXN2 (ataxin 2)
- BAZ1B (bromodomain adjacent to zinc finger domain 1B)
- BCAS3 (BCAS3 microtubule associated cell migration factor)
- CACNA1C (calcium voltage-gated channel subunit alpha1 C)
- CELSR2 (cadherin EGF LAG seven-pass G-type receptor 2)
- CERT1 (ceramide transporter 1)
- CLDN14 (claudin 14)
- DCDC1 (doublecortin domain containing 1)
- DENND2B (DENN domain containing 2B)
- DNAH2 (dynein axonemal heavy chain 2)
- DOT1L (DOT1 like histone lysine methyltransferase)
- EGLN1 (egl-9 family hypoxia inducible factor 1)
- EGLN2 (egl-9 family hypoxia inducible factor 2)
- EGLN3 (egl-9 family hypoxia inducible factor 3)
- ESR2 (estrogen receptor 2)
- FADS1 (fatty acid desaturase 1)
- FADS2 (fatty acid desaturase 2)
- FCGR2A (Fc gamma receptor IIa)
- FTO (FTO alpha-ketoglutarate dependent dioxygenase)
- G6PD (glucose-6-phosphate dehydrogenase)
- GCKR (glucokinase regulator)
- GLIS3 (GLIS family zinc finger 3)
- GMDS (GDP-mannose 4,6-dehydratase)
- GNB2 (G protein subunit beta 2)
- GPRC5A (G protein-coupled receptor class C group 5 member A)
- HBB (hemoglobin subunit beta)
- HBE1 (hemoglobin subunit epsilon 1)
- HBG2 (hemoglobin subunit gamma 2)
- HBS1L (HBS1 like translational GTPase)
- HFE (homeostatic iron regulator)
- HK1 (hexokinase 1)
- HLA-A (major histocompatibility complex, class I, A)
- HLA-DQA1 (major histocompatibility complex, class II, DQ alpha 1)
- HNF4A (hepatocyte nuclear factor 4 alpha)
- HOXD10 (homeobox D10)
- HOXD11 (homeobox D11)
- HYDIN (HYDIN axonemal central pair apparatus protein)
- ITPK1 (inositol-tetrakisphosphate 1-kinase)
- KIF1B (kinesin family member 1B)
- KLF7 (KLF transcription factor 7)
- KLHL29 (kelch like family member 29)
- L3MBTL3 (L3MBTL histone methyl-lysine binding protein 3)
- LINC02210-CRHR1 (LINC02210-CRHR1 readthrough)
- LIPC (lipase C, hepatic type)
- MAML3 (mastermind like transcriptional coactivator 3)
- MARK4 (microtubule affinity regulating kinase 4)
- MECOM (MDS1 and EVI1 complex locus)
- MITF (melanocyte inducing transcription factor)
- MNS1 (meiosis specific nuclear structural 1)
- MRPL33 (mitochondrial ribosomal protein L33)
- MTX1 (metaxin 1)
- MYRF (myelin regulatory factor)
- NOSIP (nitric oxide synthase interacting protein)
- NRG4 (neuregulin 4)
- NYAP1 (neuronal tyrosine phosphorylated phosphoinositide-3-kinase adaptor 1)
- PFAS (phosphoribosylformylglycinamidine synthase)
- PFKM (phosphofructokinase, muscle)
- PLCG1 (phospholipase C gamma 1)
- PNPLA3 (patatin like domain 3, 1-acylglycerol-3-phosphate O-acyltransferase)
- POLK (DNA polymerase kappa)
- PPARG (peroxisome proliferator activated receptor gamma)
- PRDM16 (PR/SET domain 16)
- PRKAG2 (protein kinase AMP-activated non-catalytic subunit gamma 2)
- PRKAR1B (protein kinase cAMP-dependent type I regulatory subunit beta)
- PRKCE (protein kinase C epsilon)
- PROX1 (prospero homeobox 1)
- PRRG2 (proline rich and Gla domain 2)
- PSD4 (pleckstrin and Sec7 domain containing 4)
- PXK (PX domain containing serine/threonine kinase like)
- RANBP10 (RAN binding protein 10)
- RBKS (ribokinase)
- RGS14 (regulator of G protein signaling 14)
- RREB1 (ras responsive element binding protein 1)
- SBF2 (SET binding factor 2)
- SEMA5B (semaphorin 5B)
- SH2B3 (SH2B adaptor protein 3)
- SHROOM3 (shroom family member 3)
- SIK3 (SIK family kinase 3)
- SIM2 (SIM bHLH transcription factor 2)
- SLC30A3 (solute carrier family 30 member 3)
- SLC34A1 (solute carrier family 34 member 1)
- SLC39A8 (solute carrier family 39 member 8)
- SMAD7 (SMAD family member 7)
- SNRPA (small nuclear ribonucleoprotein polypeptide A)
- STAB1 (stabilin 1)
- STK36 (serine/threonine kinase 36)
- SUGP1 (SURP and G-patch domain containing 1)
- TCF7L2 (transcription factor 7 like 2)
- TEX9 (testis expressed 9)
- TFCP2L1 (transcription factor CP2 like 1)
- TFR2 (transferrin receptor 2)
- THBS3 (thrombospondin 3)
- TMEM163 (transmembrane protein 163)
- TMEM258 (transmembrane protein 258)
- TMPRSS6 (transmembrane serine protease 6)
- TRPS1 (transcriptional repressor GATA binding 1)
- VAV2 (vav guanine nucleotide exchange factor 2)
- VEGFA (vascular endothelial growth factor A)
- VLDLR (very low density lipoprotein receptor)
- VMP1 (vacuole membrane protein 1)
- WNT3 (Wnt family member 3)
- WNT7B (Wnt family member 7B)
- ZC3H4 (zinc finger CCCH-type containing 4)
- ZCCHC8 (zinc finger CCHC-type containing 8)
- ZFHX3 (zinc finger homeobox 3)
- ZFPM1 (zinc finger protein, FOG family member 1)
- ZNF641 (zinc finger protein 641)
- ZPR1 (ZPR1 zinc finger)
- ZYG11A (zyg-11 family member A, cell cycle regulator)
